KIAA1549L (Homo sapiens): relations recorded in MSigDB transcription factor motif sets

KIAA1549L has its expression controlled by CDX2; HNF1A; NFIL3.